Organism: Homo sapiens
Source: miEAA, miRPathDB GO Biological process mature

microRNAs (27):
hsa-miR-126-3p hsa-miR-1296-5p hsa-miR-133b hsa-miR-148a-3p hsa-miR-152-3p hsa-miR-182-5p hsa-miR-184 hsa-miR-206 hsa-miR-21-5p hsa-miR-22-3p hsa-miR-2861 hsa-miR-29b-3p hsa-miR-301a-5p hsa-miR-3191-5p hsa-miR-378a-3p hsa-miR-378b hsa-miR-378c hsa-miR-378d hsa-miR-378e hsa-miR-378f hsa-miR-378h hsa-miR-378i hsa-miR-422a hsa-miR-4638-3p hsa-miR-494-3p
hsa-miR-494-5p hsa-miR-708-5p

microRNA set: myelin maintenance
